GO term: amygdala development
Species: Rattus norvegicus
Database: Gene Ontology annotations
Description: The progression of the amygdala over time from its initial formation until its mature state. The amygdala is an almond-shaped set of neurons in the medial temporal lobe of the brain that play a key role in processing emotions such as fear and pleasure.
Identifier: GO:0021764
Parent terms: is a animal gross anatomical part developmental process; part of limbic system development
Aspect: biological process
Evidence codes: IEP expression pattern; ISO sequence orthology

Genes annotated directly (1):
- Esr2 (estrogen receptor 2): involved in, IEP PMID:22791648

Genes annotated directly: acts upstream of or within, ISO (8):
- Nf1 (neurofibromin 1)
- Abcc1 (ATP binding cassette subfamily C member 1)
- Uba6 (ubiquitin-like modifier activating enzyme 6)
- Nr2e1 (nuclear receptor subfamily 2, group E, member 1)
- Atp1a2 (ATPase Na+/K+ transporting subunit alpha 2)
- Mme (membrane metallo-endopeptidase)
- Tbr1 (T-box brain transcription factor 1)
- Pak1 (p21 (RAC1) activated kinase 1)
